Relations of Homo sapiens GRAP2 in curated interaction databases, through Pathway Commons

GRAP2 interacts with ABL1 (BioGRID) [PMID 9872323]; ADAM10 (IntAct) [PMID 25036101]; ADGRG2 (HPRD) [PMID 15174051]; ADRA1B (HPRD) [PMID 15174051]; AGA (HPRD) [PMID 15174051]; AHSG (HPRD) [PMID 15174051]; ALB (IntAct/BioGRID/HPRD) [PMID 15174051]; AMPD3 (HPRD) [PMID 15174051]; ANAPC1 (BioGRID) [PMID 26186194]; ANAPC16 (IntAct/BioGRID) [PMID 26186194, 28514442, 33961781]; ANAPC2 (IntAct/BioGRID) [PMID 26186194, 28514442, 33961781]; ANAPC5 (IntAct/BioGRID) [PMID 26186194, 28514442]; ANAPC7 (BioGRID) [PMID 26186194]; AP1M1 (HPRD) [PMID 15174051]; AP4E1 (HPRD) [PMID 15174051]; APOA1 (HPRD) [PMID 15174051]; APOA2 (HPRD) [PMID 15174051]; APOA4 (HPRD) [PMID 15174051]; APOC1 (HPRD) [PMID 15174051]; APOC2 (HPRD) [PMID 15174051]; APOC3 (HPRD) [PMID 15174051]; APOE (HPRD) [PMID 15174051]; AR (IntAct/BioGRID) [PMID 24728074]; ASAP1 (IntAct) [PMID 16636290]; ATM (HPRD) [PMID 15174051].
GRAP2 interacts with BAG4 (IntAct/BioGRID) [PMID 27107012]; BBC3 (HPRD) [PMID 15174051]; BCR (BioGRID) [PMID 33961781]; BEND5 (IntAct/BioGRID/HPRD) [PMID 16189514]; BLNK (BioGRID/HPRD) [PMID 12176364, 12496419]; CABLES1 (HPRD) [PMID 15174051]; CAMTA1 (HPRD) [PMID 15174051]; CBL (IntAct/BioGRID) [PMID 12496419, 25814554]; CBLB (IntAct/BioGRID) [PMID 25814554]; CBY2 (IntAct/BioGRID) [PMID 27107012]; CCHCR1 (IntAct/BioGRID) [PMID 27107012]; CCNDBP1 (BioGRID/HPRD) [PMID 10801854]; CD28 (BIND/IntAct/BioGRID/HPRD) [PMID 10820259, 24475931, 27927989]; CDC23 (IntAct/BioGRID) [PMID 26186194, 28514442, 33961781]; CDC27 (IntAct/BioGRID) [PMID 26186194, 28514442, 33961781]; CDC45 (HPRD) [PMID 15174051]; CDCP1 (HPRD) [PMID 15174051]; CEP44 (HPRD) [PMID 15174051]; CFB (HPRD) [PMID 15174051]; CFD (HPRD) [PMID 15174051]; CFH (HPRD) [PMID 15174051]; CHKB (HPRD) [PMID 15174051]; CLCA2 (HPRD) [PMID 15174051]; CNOT1 (HPRD) [PMID 15174051]; COG6 (IntAct/BioGRID) [PMID 27107012].
GRAP2 interacts with CRB1 (HPRD) [PMID 15174051]; CROT (HPRD) [PMID 15174051]; CSF1R (IntAct/BioGRID/HPRD) [PMID 9857184, 25241761]; CST3 (HPRD) [PMID 15174051]; CTSL (HPRD) [PMID 15174051]; DCD (HPRD) [PMID 15174051]; DERL1 (HPRD) [PMID 15174051]; DGKG (HPRD) [PMID 15174051]; DICER1 (HPRD) [PMID 15174051]; DMD (HPRD) [PMID 15174051]; DNM2 (BIND/IntAct/BioGRID) [PMID 15696170, 27107012]; DVL2 (IntAct/BioGRID) [PMID 27107012]; EGFR (IntAct/BioGRID) [PMID 22973453, 24658140, 25402006, 31980649]; ERBB2 (IntAct/BioGRID) [PMID 16273093, 22973453, 25241761]; ERBB3 (BioGRID) [PMID 22973453]; ERBB4 (BioGRID) [PMID 22973453]; ETV5 (IntAct/BioGRID) [PMID 27107012]; F2 (HPRD) [PMID 15174051]; F7 (HPRD) [PMID 15174051]; FASLG (BioGRID/HPRD) [PMID 11741599]; FGA (HPRD) [PMID 15174051]; FN1 (HPRD) [PMID 15174051]; FYB1 (IntAct) [PMID 22074159]; GAB1 (IntAct/BioGRID/HPRD) [PMID 9878555, 10913131, 12176364, 24728074, 26186194, 28514442 and 1 more]; GAB2 (IntAct/BioGRID/HPRD) [PMID 11997510, 12176364, 26186194, 28514442, 32296183, 33961781].
GRAP2 interacts with GAB3 (HPRD) [PMID 11997510]; GABBR1 (HPRD) [PMID 15174051]; GAREM1 (IntAct/BioGRID) [PMID 25814554, 26186194, 28514442, 32296183, 33961781]; GARIN5B (HPRD) [PMID 15174051]; GATA1 (IntAct/BioGRID) [PMID 27107012]; GCN1 (HPRD) [PMID 15174051]; GFAP (IntAct/BioGRID/HPRD) [PMID 15174051, 16189514]; GJC2 (HPRD) [PMID 15174051]; GOLGA2 (IntAct/BioGRID) [PMID 27107012]; GRB2 (BioGRID) [PMID 10913131]; GSN (HPRD) [PMID 15174051]; HEYL (BioGRID) [PMID 33961781]; HNRNPK (IntAct/BioGRID/HPRD) [PMID 16189514, 29892012]; HP (HPRD) [PMID 15174051]; HPX (HPRD) [PMID 15174051]; IFNAR2 (IntAct/BioGRID) [PMID 26186194, 28514442, 33961781]; IGDCC4 (HPRD) [PMID 15174051]; IGHG1 (HPRD) [PMID 15174051]; IGKC (HPRD) [PMID 15174051]; IHO1 (IntAct/BioGRID) [PMID 27107012]; IKZF3 (IntAct/BioGRID) [PMID 27107012]; ITCH (IntAct/BioGRID) [PMID 26186194, 28514442, 33961781]; ITGA2 (HPRD) [PMID 15174051]; ITGB5 (HPRD) [PMID 15174051]; ITIH1 (HPRD) [PMID 15174051].
GRAP2 interacts with JARID2 (HPRD) [PMID 15174051]; KCNMA1 (HPRD) [PMID 15174051]; KHDRBS1 (BIND/BioGRID/HPRD) [PMID 9872323, 10820259]; KHDRBS2 (IntAct/BioGRID) [PMID 27107012]; KIT (IntAct/BioGRID/HPRD) [PMID 9872323, 24728074]; KLK3 (HPRD) [PMID 15174051]; KPRP (IntAct/BioGRID) [PMID 32296183]; KRT1 (HPRD) [PMID 15174051]; KRT10 (HPRD) [PMID 15174051]; KRT13 (IntAct/BioGRID/HPRD) [PMID 15174051, 27107012]; KRT14 (HPRD) [PMID 15174051]; KRT16 (HPRD) [PMID 15174051]; KRT5 (HPRD) [PMID 15174051]; KRT6A (HPRD) [PMID 15174051]; KRT6B (HPRD) [PMID 15174051]; KRT9 (HPRD) [PMID 15174051]; KRTAP1-3 (IntAct/BioGRID) [PMID 27107012]; KRTAP4-11 (IntAct/BioGRID) [PMID 27107012]; KRTAP4-12 (IntAct/BioGRID/HPRD) [PMID 16189514]; LAT (BioGRID/HPRD) [PMID 9489702, 10021361, 10224278, 10811803, 15174051]; LATS2 (IntAct/BioGRID) [PMID 27107012]; LAX1 (BioGRID/HPRD) [PMID 12359715]; LCP2 (BIND/IntAct/DIP/BioGRID/HPRD) [PMID 10021361, 10224278, 10820259, 12176364, 12496419, 12773374 and 13 more]; LDB3 (HPRD) [PMID 15174051]; LNX1 (IntAct/BioGRID) [PMID 27107012].
GRAP2 interacts with LNX2 (IntAct/BioGRID) [PMID 27107012]; MAGED1 (IntAct/BioGRID) [PMID 27107012]; MAP4K1 (BIND/BioGRID/HPRD) [PMID 11313918, 12496419]; MIA2 (HPRD) [PMID 15174051]; MKRN3 (IntAct/BioGRID) [PMID 27107012]; MOS (IntAct/BioGRID) [PMID 32296183]; MTUS2 (IntAct/BioGRID) [PMID 27107012]; MYL4 (HPRD) [PMID 15174051]; NAGK (BioGRID) [PMID 26186194]; NCOA3 (HPRD) [PMID 15174051]; NLRC4 (HPRD) [PMID 15174051]; NPHS1 (HPRD) [PMID 15174051]; OBSL1 (HPRD) [PMID 15174051]; OR2T6 (HPRD) [PMID 15174051]; OR3A2 (HPRD) [PMID 15174051]; OR8D2 (HPRD) [PMID 15174051]; PALB2 (HPRD) [PMID 15174051]; PBLD (IntAct/BioGRID) [PMID 32296183]; PCDH1 (HPRD) [PMID 15174051]; PCED1B (HPRD) [PMID 15174051]; PDE4B (HPRD) [PMID 15174051]; PDZRN4 (HPRD) [PMID 15174051]; PECR (BioGRID) [PMID 33961781]; PEG3 (HPRD) [PMID 15174051]; PF4V1 (HPRD) [PMID 15174051].
GRAP2 interacts with PLA2G4F (HPRD) [PMID 15174051]; PLAG1 (HPRD) [PMID 15174051]; PNMA1 (IntAct/BioGRID) [PMID 27107012]; POU6F2 (HPRD) [PMID 15174051]; PPBP (HPRD) [PMID 15174051]; PRG4 (HPRD) [PMID 15174051]; PRKAA2 (IntAct/BioGRID) [PMID 32296183]; PRPH2 (HPRD) [PMID 11641407]; PRR35 (IntAct/BioGRID) [PMID 32296183]; PRSS3 (HPRD) [PMID 15174051]; PTPN23 (IntAct/BioGRID) [PMID 21179510, 26186194, 28514442, 33961781]; QTRT2 (HPRD) [PMID 15174051]; RACK1 (BIND/BioGRID/HPRD) [PMID 10820259]; RANBP2 (HPRD) [PMID 15174051]; RANBP3 (HPRD) [PMID 15174051]; RAVER1 (IntAct/BioGRID) [PMID 32296183]; RBPMS (IntAct/BioGRID/HPRD) [PMID 16189514, 27107012]; RESF1 (HPRD) [PMID 15174051]; RIN3 (IntAct/BioGRID) [PMID 25814554]; RINT1 (IntAct/BioGRID) [PMID 27107012]; RLF (HPRD) [PMID 15174051]; RYR2 (HPRD) [PMID 15174051]; SACS (HPRD) [PMID 15174051]; SCAF1 (HPRD) [PMID 15174051]; SCN5A (HPRD) [PMID 15174051].
GRAP2 interacts with SEC61B (HPRD) [PMID 15174051]; SEMA6C (HPRD) [PMID 15174051]; SERPING1 (HPRD) [PMID 15174051]; SETX (HPRD) [PMID 15174051]; SGO2 (HPRD) [PMID 15174051]; SH2D4A (IntAct/BioGRID) [PMID 32296183]; SH3BP5 (HPRD) [PMID 15174051]; SHB (HPRD) [PMID 12084069]; SHC1 (HPRD) [PMID 9872323]; SLA2 (HPRD) [PMID 15174051]; SLC1A5 (HPRD) [PMID 15174051]; SLC25A13 (HPRD) [PMID 15174051]; SLC9A8 (HPRD) [PMID 15174051]; SNX18 (IntAct/BioGRID) [PMID 26186194, 28514442, 33961781]; SORBS3 (HPRD) [PMID 15174051]; SOS2 (BIND/BioGRID/HPRD) [PMID 10820259]; SPAST (HPRD) [PMID 15174051]; SPATA31A7 (HPRD) [PMID 15174051]; SPRY2 (IntAct/BioGRID) [PMID 25416956, 32296183]; SSX2IP (BioGRID) [PMID 27107012]; ST13 (HPRD) [PMID 15174051]; STAMBP (IntAct/BioGRID/HPRD) [PMID 10224278, 12176364, 16189514, 16730941, 20159979, 26186194 and 3 more]; SYK (BioGRID) [PMID 22267732]; TFIP11 (IntAct/BioGRID) [PMID 27107012]; THRAP3 (HPRD) [PMID 15174051].
GRAP2 interacts with TIAM1 (HPRD) [PMID 15174051]; TLE5 (IntAct/BioGRID) [PMID 27107012]; TLN2 (HPRD) [PMID 15174051]; TMEM115 (HPRD) [PMID 15174051]; TNIP1 (IntAct/BioGRID) [PMID 26186194, 28514442, 33961781]; TRAF1 (IntAct/BioGRID) [PMID 27107012]; TRAPPC11 (HPRD) [PMID 15174051]; TRIM68 (IntAct/BioGRID) [PMID 26186194, 28514442, 33961781]; TSC22D1 (HPRD) [PMID 15174051]; TSNAXIP1 (IntAct/BioGRID) [PMID 27107012]; TTN (HPRD) [PMID 15174051]; TTPAL (HPRD) [PMID 15174051]; TTR (HPRD) [PMID 15174051]; USP8 (IntAct/BioGRID/HPRD) [PMID 12176364, 26186194, 26214742, 28514442, 33961781]; WWP2 (IntAct/BioGRID) [PMID 27107012]; YWHAE (IntAct/BioGRID/HPRD) [PMID 16189514]; ZBTB7B (IntAct/BioGRID/HPRD) [PMID 16189514]; ZMYND8 (BioGRID) [PMID 31753913]; ZNF232 (HPRD) [PMID 15174051]; ZNF250 (IntAct/BioGRID) [PMID 32296183]; ZNF292 (HPRD) [PMID 15174051]; ZNF319 (IntAct/BioGRID) [PMID 32296183]; ZNF526 (IntAct/BioGRID) [PMID 27107012]; ZSCAN21 (IntAct/BioGRID) [PMID 26186194, 28514442, 32296183, 33961781].